Gene set: regulation of synaptic transmission, glutamatergic
Species: Homo sapiens
Database: Harmonizome dataset GO Biological Process Annotations 2025
Description: Any process that modulates the frequency, rate or extent of glutamatergic synaptic transmission, the process of communication from a neuron to another neuron across a synapse using the neurotransmitter glutamate. (Gene Ontology, GO_0051966)
Link: http://amigo.geneontology.org/amigo/term/GO:0051966
Set type: biological process
Association: gene-biological process associations from curated gene annotations
Measurement: association by literature curation

Genes (53):
ATAD1, ATP1A2, CACNG2, CACNG3, CACNG4, CACNG5, CACNG7, CACNG8, CCL2, CCR2, CDK5, CLN3, DRD1, DRD2, DRD3, FXR1, GPRIN1, GRIK1, GRIK3, GRIN2A, GRIN2B, GRIN2C, GRIN2D, GRM1, GRM2,
GRM3, GRM4, GRM5, GRM6, GRM7, GRM8, HCN1, HOMER1, LRRK2, MAPK8IP2, MEF2C, NLGN1, NLGN2, NLGN3, NPS, NRXN1, OPHN1, PLPPR4, PTK2B, RELN, RNF167, SHANK3, SLC38A2, SYT1, TNF,
TPRG1L, TSHZ3, UNC13A
